Phenotype: decreased susceptibility to age related obesity
Species: Mus musculus
Database: Mouse Genome Informatics, Mammalian Phenotype annotations of single-gene genotypes
Description: reduced probability of excessive weight gain that is progressive with age
Identifier: MP:0003213
Synonyms: increased resistance to age related obesity
Parent terms: is a decreased susceptibility to weight gain

Genes whose perturbation gives this phenotype (10):
- Epm2aip1 (EPM2A interacting protein 1): Epm2aip1<Gt(BA0314)Wtsi>/Epm2aip1<Gt(BA0314)Wtsi> PMID:24142699
- Cidec (cell death-inducing DFFA-like effector c): Cidec<tm1Maka>/Cidec<tm1Maka> PMID:18654663
- Arrdc3 (arrestin domain containing 3): Arrdc3<Gt(CSE151)Byg>/Arrdc3<Gt(CSE151)Byg> PMID:21982743; Arrdc3<Gt(CSE513)Byg>/Arrdc3<Gt(CSE513)Byg> PMID:23236378
- Dusp1 (dual specificity phosphatase 1): Dusp1<tm1Brv>/Dusp1<tm1Brv> PMID:16814733
- Col1a1 (collagen, type I, alpha 1): Col1a1<tm1(tetO-Lin28a)Gqda>/Col1a1<+> PMID:21962509
- Gpr75 (G protein-coupled receptor 75): Gpr75<em1Tes>/Gpr75<em1Tes> PMID:36978267
- Cyth3 (cytohesin 3): Cyth3<tm2a(KOMP)Wtsi>/Cyth3<tm2a(KOMP)Wtsi> PMID:30837656
- Opa1 (OPA1, mitochondrial dynamin like GTPase): Opa1<M1Bewi>/Opa1<+> PMID:19815013
- Zfand5 (zinc finger, AN1-type domain 5): Zfand5<Gt(OST223460)Lex>/Zfand5<Gt(OST223460)Lex> PMID:16424905
- Slc13a5 (solute carrier family 13 (sodium-dependent citrate transporter), member 5): Slc13a5<tm1.2Helf>/Slc13a5<tm1.2Helf> PMID:21803289
